Organism: Danio rerio
Source: FishEnrichr library GO Biological Process GeneRIF Predicted zscore
Set type: genes predicted for the term from their co-expression with genes already linked to it

Genes (93):
abrab acvrl1 amh apln asic1a atf6 avpr1ab barx1 bcl2a bcl2l10 crb3a creb3l2 crispld2 csrp1a cxcl18b dlx1a dlx2a dpt draxina ednraa egfra egr1 ext2 fbxo5 fgfrl1b
flna fosab fosl2 foxc1b gadd45ba galr2b gata1a gdnfa gfi1b gna13a grem2b hapln1a hes1 hey1 il4r.1 jag1b jdp2b kank3 kif7 klf2a klf4 ldb2a lepa lrp5 ly86
lzts2a med12 mespaa mical2b msna mtf1 mthfd1a mul2 musk myh11a myod1 nkx2-5 npas4l nphs1 nr2f1b nr5a1a ntn1a opa1 ostn pdgfrb ppp3ca robo4 scube1 sdc4 six1b
smad3a smad7 socs3a spns2 spry4 srgap2 tcf21 tfpi2 tgfb1a tmem41b tshz3b twsg1a vegfd wt1a wt1b xbp1 zbtb33 znf385c

Gene list: lymphatic endothelial cell differentiation (GO:0060836)
